Organism: Homo sapiens
Source: miEAA, SM2miR mature

microRNAs (2):
hsa-miR-106b-5p, hsa-miR-1-3p

microRNA set: Palmitic acid
